Panel: Haematological malignancies
Species: Homo sapiens
Database: PanelApp Australia gene panels (green: diagnostic grade; amber: borderline; red: low evidence)
Description: This panel contains genes associated with germline susceptibility to haematological malignancies such as leukemia and myelodysplastic syndromes. The panel is based on the PanelApp UK Haematological Malignancies Cancer Susceptibility Panel.
Parent terms: is a Cancer susceptibility

Genes on the panel (122):
- CD70 (CD70 molecule): green, (biallelic; Lymphoproliferative syndrome 3, MIM# 618261) PMID:28011864 PMID:28011863
- CEBPA (CCAAT enhancer binding protein alpha): green, (monoallelic; No other known cancer risks; Familial AML with mutated CEBPA) PMID:27881370 PMID:28297620
- HAX1 (HCLS1 associated protein X-1): green, (biallelic; Class: miscellaneous; MDS, AML) PMID:28297620
- PARN (poly(A)-specific ribonuclease): green, (both monoallelic and biallelic; Pulmonary fibrosis and/or bone marrow failure, telomere-related, 4, OMIM:616371; Dyskeratosis congenita, autosomal recessive 6, OMIM:616353) PMID:28297620
- RPL8 (ribosomal protein L8): amber, (monoallelic; Diamond-Blackfan anemia MONDO:0015253) PMID:25424902 PMID:34961992
- RPS24 (ribosomal protein S24): green, (monoallelic; Osteosarcoma, soft tissue sarcomas; Diamond Blackfan Anemia) PMID:28297620
- FANCG (FA complementation group G): green, (biallelic; Fanconi anaemia G; AML, Leukaemia) PMID:27881370 PMID:28297620
- DKC1 (dyskerin pseudouridine synthase 1): green, (x-linked; MDS, AML; Bone marrow failure, macrocytosis) PMID:27881370 PMID:28297620
- RTEL1 (regulator of telomere elongation helicase 1): green, (both monoallelic and biallelic; Oral and GI squamous cell carcinoma; MDS, AML) PMID:28297620
- NAPRT (nicotinate phosphoribosyltransferase): amber, (monoallelic; MDS/AML; inherited bone marrow failure series) PMID:32098966
- XRCC2 (X-ray repair cross complementing 2): green, (biallelic; MDS; Fanconi anemia) PMID:28297620
- CTC1 (CST telomere replication complex component 1): green, (biallelic; Bone marrow failure, macrocytosis; MDS) PMID:27881370 PMID:28297620
- BLM (BLM RecQ like helicase): green, (biallelic; Bloom syndrome, OMIM:210900) PMID:28297620
- MLH1 (mutL homolog 1): green, (biallelic; Class: Familial cancer syndrome; Constitutional mismatch repair deficiency) PMID:27881370 PMID:28297620
- RPS29 (ribosomal protein S29): amber, (monoallelic; Osteosarcoma, soft tissue sarcomas; Diamond Blackfan Anemia) PMID:28297620
- RPL35 (ribosomal protein L35): red, (monoallelic; Diamond-Blackfan anemia 19, MIM# 618312) PMID:28280134
- FAS (Fas cell surface death receptor): green, (monoallelic; Autoimmunie lymphoproliferative syndrome; Class: miscellaneous)
- UBA2 (ubiquitin like modifier activating enzyme 2): red, (other; acute lymphoblastic leukemia) PMID:34982829
- GBA1 (glucosylceramidase beta 1): green, (biallelic; Class: miscellaneous; Myeloma Lymphoma Hepatocellular carcinoma)
- PTPN13 (protein tyrosine phosphatase non-receptor type 13): amber, (biallelic; bone marrow failure and acute lymphoblastic leukemia)
- DHX34 (DExH-box helicase 34): amber, (monoallelic; acute myeloid leukemia; myelodysplastic syndrome) PMID:32098966
- RPS15 (ribosomal protein S15): red, (monoallelic; Chronic lymphocytic leukemia; Diamond-Blackfan anemia) PMID:26675346 PMID:34251413
- RPS10 (ribosomal protein S10): green, (monoallelic; Osteosarcoma, soft tissue sarcomas; Diamond Blackfan Anemia) PMID:28297620
- DDX41 (DEAD-box helicase 41): green, (monoallelic; DDX41-related AML; SCN3) PMID:27881370 PMID:28297620
- DOCK8 (dedicator of cytokinesis 8): green, (biallelic; Lymphoma; Class: miscellaneous)
- NF1 (neurofibromin 1): green, (monoallelic; Class: Ras-opathy; JMML, AML) PMID:28297620
- PALB2 (partner and localizer of BRCA2): green, (biallelic; Bone marrow failure; MDS) PMID:27881370 PMID:28297620
- RPL27 (ribosomal protein L27): amber, (monoallelic; Osteosarcoma, soft tissue sarcomas; Diamond-Blackfan anaemia 16, MIM# 617408) PMID:28297620 PMID:38988374
- HAVCR2 (hepatitis A virus cellular receptor 2): amber, (biallelic; subcutaneous panniculitis-like T-cell lymphoma, MONDO:0019475; T-cell lymphoma, subcutaneous panniculitis-like, OMIM:618398) PMID:30792187 PMID:32005988
- BRCA1 (BRCA1 DNA repair associated): green, (biallelic; Fanconi anemia, complementation group S, OMIM:617883) PMID:28297620
- MDM4 (MDM4 regulator of p53): green, (monoallelic; bone marrow failure syndrome 6, MONDO:0030015) PMID:32300648 PMID:33104793
- STXBP2 (syntaxin binding protein 2): amber, (biallelic; risk of lymphoma; predisposition to acute lymphoblastic leukemia (ALL)) PMID:40262927 PMID:23100279
- STN1 (STN1 subunit of CST complex): green, (biallelic; Oral and GI squamous cell carcinoma; MDS, AML) PMID:28297620
- BRCA2 (BRCA2 DNA repair associated): green, (biallelic; Fanconi anemia, complementation group D1, OMIM:605724) PMID:27881370 PMID:28297620
- FANCC (FA complementation group C): green, (biallelic; AML, Leukaemia; Bone marrow failure) PMID:27881370
- CD27 (CD27 molecule): green, (biallelic; Lymphoproliferative syndrome 2; CD27-deficiency MIM# 615122) PMID:22197273 PMID:22801960
- PTPN11 (protein tyrosine phosphatase non-receptor type 11): green, (monoallelic; Class: Ras-opathy; Solid tumors) PMID:28297620
- RPL26 (ribosomal protein L26): red, (monoallelic; Osteosarcoma, soft tissue sarcomas; Diamond Blackfan Anemia) PMID:28297620 PMID:39268718
- KDM1A (lysine demethylase 1A): amber, (monoallelic; Multiple myeloma) PMID:39845416 PMID:29559475
- RMRP (RNA component of mitochondrial RNA processing endoribonuclease): green, (biallelic; Non-hodgkin lymphoma Squamous carcinoma (bcc) Leukemia; Class: miscellaneous)
- FANCM (FA complementation group M): green, (biallelic; FANCM Fanconi-like genomic instability disorder MONDO:0100578) PMID:27881370 PMID:28297620
- RPS19 (ribosomal protein S19): green, (monoallelic; Osteosarcoma, soft tissue sarcomas; Diamond Blackfan Anemia) PMID:28297620
- TINF2 (TERF1 interacting nuclear factor 2): green, (monoallelic; MDS, AML; Bone marrow failure, macrocytosis) PMID:27881370 PMID:28297620
- PRF1 (perforin 1): green, (biallelic; lymphoma; Lymphoma, Leukaemia)
- MSH2 (mutS homolog 2): green, (biallelic; Class: Familial cancer syndrome; Constitutional mismatch repair deficiency) PMID:27881370 PMID:28297620
- RAD51C (RAD51 paralog C): amber, (biallelic; Bone marrow failure; MDS) PMID:27881370 PMID:28297620
- POT1 (protection of telomeres 1): green, (monoallelic; Multiple myeloma; Tumor predisposition syndrome 3, OMIM:615848) PMID:39845416 PMID:33216348
- RUNX1 (RUNX family transcription factor 1): green, (monoallelic; Quantitative and qualitative platelet disorders with propensity to myeloid malignancy, Familial platelet disorder with propensity to myeloid malignancy; AML, MD) PMID:27881370 PMID:28297620
- SH2D1A (SH2 domain containing 1A): green, (x-linked; Lymphoproliferative disease; Class: miscellaneous)
- RPL5 (ribosomal protein L5): green, (monoallelic; Osteosarcoma, soft tissue sarcomas; Diamond Blackfan Anemia) PMID:28297620
- GATA2 (GATA binding protein 2): green, (monoallelic; MDS, AML, CMML; No other known cancer risks) PMID:27881370 PMID:28297620
- RAD51 (RAD51 recombinase): amber, (monoallelic; Fanconi anemia, complementation group R, OMIM:617244) PMID:26681308 PMID:26253028
- TSR2 (TSR2 ribosome maturation factor): red, (x-linked; Diamond-Blackfan anemia 14 with mandibulofacial dysostosis, 300946) PMID:28297620 PMID:24942156
- RPL15 (ribosomal protein L15): green, (monoallelic; Osteosarcoma, soft tissue sarcomas; Diamond Blackfan Anemia) PMID:28297620
- RPL31 (ribosomal protein L31): amber, (monoallelic; Osteosarcoma, soft tissue sarcomas; Diamond Blackfan Anemia) PMID:28297620 PMID:25042156
- CSF3R (colony stimulating factor 3 receptor): red, (monoallelic; Hereditary neutrophilia; Neutropenia, severe congenital, 7, autosomal recessive, OMIM:617014) PMID:19620628 PMID:24753537
- NHP2 (NHP2 ribonucleoprotein): green, (biallelic; MDS, AML; Bone marrow failure, macrocytosis) PMID:27881370 PMID:28297620
- IKZF1 (IKAROS family zinc finger 1): green, (monoallelic; Acute lymphoblastic leukaemia (ALL); Immunodeficiency, common variable, 13, OMIM:616873) PMID:26981933 PMID:28096536
- RPL23 (ribosomal protein L23): red, (monoallelic; Osteosarcoma, soft tissue sarcomas; Diamond Blackfan Anemia) PMID:28297620
- TERT (telomerase reverse transcriptase): green, (both monoallelic and biallelic; Pulmonary fibrosis and/or bone marrow failure, telomere-related, 1, OMIM:614742; {Leukemia, acute myeloid}, OMIM:601626) PMID:27881370 PMID:28297620
- TCF3 (transcription factor 3): amber, (monoallelic; B-cell acute lymphoblastic leukemia, MONDO:0004947) PMID:36576946 PMID:37129918
- PAX5 (paired box 5): green, (monoallelic; No other known cancer risks; ALL, B-ALL) PMID:27881370 PMID:28297620
- NAF1 (nuclear assembly factor 1 ribonucleoprotein): green, (monoallelic; Oral and GI squamous cell carcinoma; MDS, AML) PMID:28297620 PMID:17016622
- TERC (telomerase RNA component): green, (monoallelic; MDS, AML; Bone marrow failure, macrocytosis) PMID:27881370 PMID:28297620
- RPS15A (ribosomal protein S15a): red, (monoallelic; Diamond-Blackfan anemia 20, MIM# 618313) PMID:27909223
- FANCL (FA complementation group L): green, (biallelic; Bone marrow failure; MDS) PMID:27881370 PMID:28297620
- RPL35A (ribosomal protein L35a): green, (monoallelic; Osteosarcoma, soft tissue sarcomas; Diamond Blackfan Anemia) PMID:28297620
- RPL9 (ribosomal protein L9): amber, (monoallelic; Diamond Blackfan anaemia) PMID:29114930 PMID:20116044
- MSH6 (mutS homolog 6): green, (biallelic; Class: Familial cancer syndrome; Lymphoma, ALL, MDS, AML) PMID:27881370 PMID:28297620
- SH2B3 (SH2B adaptor protein 3): amber, (both monoallelic and biallelic; Autoimmunity; No other known cancer risks) PMID:26457647 PMID:23908464
- STX11 (syntaxin 11): amber, (biallelic; Hemophagocytic lymphohistiocytosis, familial, 4 603552) PMID:26176172 PMID:16582076
- STAT3 (signal transducer and activator of transcription 3): green, (monoallelic; Leukaemia; paediatric large granular lymphocytic leukaemia)
- RPS17 (ribosomal protein S17): green, (monoallelic; Osteosarcoma, soft tissue sarcomas; Diamond Blackfan Anemia) PMID:28297620
- DNAH9 (dynein axonemal heavy chain 9): amber, (biallelic; MDS/AML; inherited bone marrow failure (IBMF)) PMID:32098966
- GATA1 (GATA binding protein 1): green, (x-linked; Osteosarcoma, soft tissue sarcomas; Diamond Blackfan Anemia) PMID:28297620
- MAD2L2 (mitotic arrest deficient 2 like 2): red, (biallelic; MDS; Fanconi anemia) PMID:28297620
- RPS27A (ribosomal protein S27a): red, (monoallelic; Osteosarcoma, soft tissue sarcomas; Diamond Blackfan Anemia) PMID:28297620 PMID:24680683
- SRP54 (signal recognition particle 54): amber, (monoallelic; Neutropaenia, severe congenital, 8, autosomal dominant, MIM# 618752) PMID:29914977 PMID:28972538
- PMS2 (PMS1 homolog 2, mismatch repair system component): green, (biallelic; Class: Familial cancer syndrome; Lymphoma, ALL, MDS, AML) PMID:27881370 PMID:28297620
- FANCE (FA complementation group E): green, (biallelic; Bone marrow failure; Fanconi anaemia E) PMID:27881370 PMID:28297620
- ERCC4 (ERCC excision repair 4, endonuclease catalytic subunit): green, (biallelic; MDS; Fanconi anemia) PMID:28297620
- ITK (IL2 inducible T cell kinase): green, (biallelic; Lymphoproliferative syndrome 1; Hodgkins lymphoma)
- ELANE (elastase, neutrophil expressed): green, (monoallelic; Class: miscellaneous; Severe congenital neutropenia) PMID:28297620
- SAMD9 (sterile alpha motif domain containing 9): green, (both monoallelic and biallelic; MIRAGE syndrome, MIM#617053; Tumoral calcinosis, familial, normophosphatemic, MIM#610455) PMID:33237688 PMID:32619790
- FANCA (FA complementation group A): green, (biallelic; AML, Leukaemia; MDS) PMID:28297620
- ATM (ATM serine/threonine kinase): green, (biallelic; T-cell prolymphocytic leukemia, somatic; Ataxia-telangiectasia, OMIM:208900) PMID:28297620
- FANCI (FA complementation group I): green, (biallelic; Bone marrow failure; MDS) PMID:27881370 PMID:28297620
- RPS26 (ribosomal protein S26): green, (monoallelic; Osteosarcoma, soft tissue sarcomas; Diamond Blackfan Anemia) PMID:28297620
- MBD4 (methyl-CpG binding domain 4, DNA glycosylase): green, (biallelic; Tumor predisposition syndrome 2, OMIM:619975; Uveal melanoma)
- RPS20 (ribosomal protein S20): amber, (monoallelic; Diamond Blackfan anaemia) PMID:32790018
- ERCC6L2 (ERCC excision repair 6 like 2): green, (biallelic; Bone marrow failure syndrome 2, OMIM:615715) PMID:30936069 PMID:31221794
- ERG (ETS transcription factor ERG): green, (monoallelic; Myelodysplasia syndrome, MONDO:0018881, ERG-related) PMID:38991192
- RPS27 (ribosomal protein S27): red, (monoallelic; Class: BM failure syndrome (typ AR); Osteosarcoma, soft tissue sarcomas) PMID:28297620
- NRAS (NRAS proto-oncogene, GTPase): red, (monoallelic; Noonan syndrome 6, MIM# 613224) PMID:23250860
- RPS7 (ribosomal protein S7): green, (monoallelic; Osteosarcoma, soft tissue sarcomas; Diamond Blackfan Anemia) PMID:28297620
- NBN (nibrin): green, (biallelic; Non-Hodgkin lymphoma and ALL (primarily T cell), Lymphoma; Nijmegen breakage syndrome) PMID:28297620
- UBE2T (ubiquitin conjugating enzyme E2 T): green, (biallelic; MDS; Fanconi anemia) PMID:28297620 PMID:26046368
- ADA (adenosine deaminase): amber, (biallelic; Severe combined immunodeficiency due to ADA deficiency, OMIM: 102700) PMID:32098966
- TP53 (tumor protein p53): green, (monoallelic; Class: Familial cancer syndrome; ALL, AML, MDS) PMID:27881370 PMID:28297620
- FANCF (FA complementation group F): green, (biallelic; AML, Leukaemia; Bone marrow failure) PMID:27881370 PMID:28297620
- SAMD9L (sterile alpha motif domain containing 9 like): green, (monoallelic; MDS, AML; Class: miscellaneous) PMID:28297620
- FASLG (Fas ligand): green, (biallelic; autoimmune lymphoproliferative syndrome MONDO:0017979) PMID:16627752 PMID:17605793
- CBL (Cbl proto-oncogene): green, (monoallelic; Class: Ras-opathy; Noonan-like) PMID:28297620
- FANCD2 (FA complementation group D2): green, (biallelic; Bone marrow failure; MDS) PMID:27881370 PMID:28297620
- RPS28 (ribosomal protein S28): green, (monoallelic; Osteosarcoma, soft tissue sarcomas; Diamond Blackfan Anemia) PMID:28297620
- FANCB (FA complementation group B): green, (x-linked; Bone marrow failure; MDS) PMID:27881370 PMID:28297620
- UNC13D (unc-13 homolog D): red, (both monoallelic and biallelic; increased susceptibility to malignancy; predisposition to childhood anaplastic large cell lymphoma) PMID:24309606 PMID:24827398
- BRIP1 (BRCA1 interacting DNA helicase 1): green, (biallelic; Fanconi anemia, complementation group J, OMIM:609054) PMID:27881370 PMID:28297620
- RPL36 (ribosomal protein L36): amber, (monoallelic; Osteosarcoma, soft tissue sarcomas; Diamond Blackfan Anemia) PMID:28297620 PMID:19061985
- WRAP53 (WD repeat containing antisense to TP53): green, (biallelic; MDS, AML; Bone marrow failure, macrocytosis) PMID:27881370 PMID:28297620
- LIG4 (DNA ligase 4): green, (biallelic; LIG4 syndrome, OMIM:606593; ALL) PMID:28297620
- NOP10 (NOP10 ribonucleoprotein): amber, (biallelic; Oral and GI squamous cell carcinoma; MDS, AML) PMID:28297620
- ACD (ACD shelterin complex subunit and telomerase recruitment factor): green, (both monoallelic and biallelic (but biallelic mutations cause a more severe disease form); Dyskeratosis congenita, autosomal recessive 7, OMIM:616553; Dyskeratosis congenita, autosomal dominant 6, OMIM:616553) PMID:28297620
- WAS (WASP actin nucleation promoting factor): green, (x-linked; lymphoma; MDS, AML, Lymphoma) PMID:28297620
- DNAJC21 (DnaJ heat shock protein family (Hsp40) member C21): green, (biallelic; Bone marrow failure syndrome 3, MONDO:0014887; Bone marrow failure syndrome 3, OMIM:617052) PMID:29146883 PMID:29700810
- SLX4 (SLX4 structure-specific endonuclease subunit): green, (biallelic; Bone marrow failure; MDS) PMID:27881370 PMID:28297620
- SBDS (SBDS ribosome maturation factor): green, (biallelic; MDS, AML; Schwachman-Diamond syndrome) PMID:28297620
- ETV6 (ETS variant transcription factor 6): green, (monoallelic; Thrombocytopenia 5; Thrombocytopenia) PMID:27881370 PMID:28297620
- SRP72 (signal recognition particle 72): amber, (monoallelic; Bone marrow failure syndrome 1, MIM# 614675) PMID:22541560 PMID:31254415
- RPL11 (ribosomal protein L11): green, (monoallelic; Osteosarcoma, soft tissue sarcomas; Diamond Blackfan Anemia) PMID:28297620
- ANKRD26 (ankyrin repeat domain 26): green, (monoallelic; Thrombocytopenia 2; MDS, AML, CMML) PMID:28297620 PMID:27881370
- RAD21 (RAD21 cohesin complex component): green, (monoallelic; Children to Lymphoblastic Leukemia or Lymphoma) PMID:35563565
